# impaired intellectual development and distinctive facial features with or without cardiac defects

Organism: Saccharomyces cerevisiae S288C
Source: Alliance of Genome Resources disease annotations
Evidence codes: IEA electronic annotation

A syndromic intellectual disability characterized by mild-to-profound developmental delay, intellectual disability, speech delay, hypotonia, variable congenital heart defects, and distinctive dysmorphic facial features including frontal bossing, upslanting palpebral fissures, depressed nasal bridge with bulbous tip, and macrostomia that has material basis in heterozygous mutation in the MED13L gene on chromosome 12q24.

Associated genes (1):
- SSN2 (Ssn2p): implicated via orthology, IEA based on MED13L (Hsa), Med13l (Mmu)

Identifier: DOID:0070776
Synonyms: Asadollahi-Rauch syndrome; cardiac anomalies - developmental delay - facial dysmorphism syndrome; impaired intellectual development and distinctive facial features with or without cardiac defects; MED13L-related intellectual disability; MED13L syndrome; mental retardation and distinctive facial features with or without cardiac defects
Parent terms: is a autosomal recessive disease; is a syndromic intellectual disability; is a congenital heart disease; is a Facies; is a Craniofacial Abnormalities
